Organism: Mus musculus
Source: CellMarker 2.0
Tissue: Embryo
Condition: normal

Marker genes (4):
- Btg2 (BTG anti-proliferation factor 2): experiment (PMID 30787437)
- Cdkn1c (cyclin dependent kinase inhibitor 1C): experiment (PMID 30787437)
- Gadd45g (growth arrest and DNA-damage-inducible 45 gamma): experiment (PMID 30787437)
- Prmt8 (protein arginine N-methyltransferase 8): experiment (PMID 30787437)

Cell type: Neural progenitor cell, Embryo
Cell Ontology: CL:0011020
Papers: The single-cell transcriptional landscape of mammalian organogenesis. Nature 2019 (PMID 30787437)
